Organism: Homo sapiens
Source: miEAA, NPInter mature

microRNAs (1):
hsa-miR-106a-3p

microRNA set: RP11-385F5.4
